# glycerol metabolic process

Organism: Caenorhabditis elegans
Source: Gene Ontology annotations
Aspect: biological process
Evidence codes: IBA biological aspect of ancestor; IEA electronic annotation

The chemical reactions and pathways involving glycerol, 1,2,3-propanetriol, a sweet, hygroscopic, viscous liquid, widely distributed in nature as a constituent of many lipids.

Genes annotated directly (2):
- C55B6.1 (Carbohydrate kinase FGGY C-terminal domain-containing protein;Glycerol kinase): involved in, IBA
- R11F4.1 (putative glycerol kinase): involved in, IBA

Genes annotated directly: involved in, IEA (4):
- T12B3.3 (GP-PDE domain-containing protein)
- T22G5.1 (GP-PDE domain-containing protein)
- W02H5.8 (Triokinase/FMN cyclase)
- ZC155.4 (GP-PDE domain-containing protein)

Further genes annotated to more specific terms (1):
gpdh-3

Identifier: GO:0006071
Synonyms: glycerol metabolism
Parent terms: is a carbohydrate metabolic process; is a polyol metabolic process
Child terms with annotated genes: glycerol catabolic process (3)
